# tRNA (L-threonylcarbamoyladenosine(37)-C2) methyltransferase activity

Organism: Homo sapiens
Source: Gene Ontology annotations
Aspect: molecular function
Evidence codes: IBA biological aspect of ancestor; IDA direct assay; IEA electronic annotation

Catalysis of the reaction: S-adenosyl-L-methionine + tRNA containing N6-threonylcarbamoyladenosine at position 37 = S-adenosyl-L-homocysteine + tRNA containing N6-methylthreonylcarbamoyladenosine at position 37.

Genes annotated directly (1):
- TRMO (tRNA methyltransferase O): enables, IDA PMID:25063302; IBA; IEA

Identifier: GO:0089715
Synonyms: tRNA (L-threonylcarbamoyladenosine(37)-C(2)) methyltransferase activity; tRNA (L-threonylcarbamoyladenosine37-C2-) methyltransferase activity; tRNA m6t6A37 methyltransferase activity
Parent terms: is a tRNA (adenine) methyltransferase activity
